Organism: Xenopus tropicalis
Source: Gene Ontology annotations
Aspect: molecular function
Evidence codes: IEA electronic annotation

Genes annotated directly (1):
- slc17a9 (solute carrier family 17 member 9): enables, IEA

GO term: purine nucleotide uniporter activity
Catalysis of the active transport of purine nucleotides across a membrane by a mechanism involving conformational change, where energy for active transport is derived from membrane potential if the solute is charged.
Identifier: GO:0160042
Parent terms: is a purine nucleotide transmembrane transporter activity; is a membrane potential driven uniporter activity
